HP_THORACIC_HEMIVERTEBRAE
Homo sapiens, MSigDB 2026.2.Hs, Human Phenotype Ontology

Thoracic hemivertebrae. Absence of one half of the vertebral body in the thoracic spine. [https://orcid.org/0000-0002-0736-9199]

Exact source: HP:0008467

Members (7):
DOT1L, DST, H3-3B, PUF60, ROR2, STAG2, UGGT1
